Organism: Mus musculus
Source: Enrichr library TargetScan microRNA 2017
Set type: predicted targets of a microRNA
Resource: http://www.targetscan.org/

Genes (510):
Lmo3, Rph3a, Tppp, Slc36a1, Crebl2, Slc24a3, Adamts2, Sox14, Diaph1, Dnajc11, Abca4, Adgrg5, Herc3, Pigk, Elf2, Zc3h3, Kcnc2, Atn1, Lonrf1, Med14, Scrt2, Mgat4b, Mxd3, Piwil2, Szt2,
C17ORF107, Jun, Mrrf, Map3k13, Antxr2, Scyl2, Adcy7, Ltc4s, Cacng7, Secisbp2l, Trmt10b, Cdh24, Il11ra1, Zbtb39, Wwc2, Pdgfb, Nkx3-1, Snx30, Kdm6b, Tppp2, Dlgap4, Nynrin, Ncoa2, Flt1, Thbs1,
Dlgap3, Dcst1, C1ORF123, Vav2, Fryl, Pard6g, Tmem109, Zmym4, Zfp148, Dmrta2, Trpc7, Septin3, Fthl17e, Pigv, Lrrc4b, Zfp24, Zc3h12a, Ebf3, Nol9, Man2a2, Tenm1, Tbx2, Iqsec1, Limk1, Sestd1,
Hunk, Zbtb42, Dlgap2, Ptpa, Slc41a1, Srgap1, Adamts17, Zmat3, Rabl6, Atp9a, Clec2l, Kalrn, Atp2b4, Mllt6, Iqcf3, Pitpnm3, Onecut2, Itpkb, Megf8, Phf24, H13, Ypel1, Galnt15, Ube3b, Spty2d1,
Il12b, Ube2z, Cyp8b1, ZNF324, Acads, Sox3, Kif1b, Odad3, Ptbp1, Hcn4, Csmd2, Snx8, Rnf44, Atxn7, Smad4, Phyhipl, Gabbr2, Pogz, Sncb, Rab7, Rasgrp1, Smad2, Axin2, Cbr4, Dcp1a,
Cd44, Sdc1, Vapb, Agpat2, Pex14, Tacc1, Nudcd3, Guca1a, ZNF324B, KIAA0368, Gtpbp1, Klrg1, Hmgxb3, Grin2a, Mcc, Alpl, Cit, Nenf, Rab11fip5, Tsku, Itpr3, Lamc2, Fndc5, Il17d, Duox2,
Otub1, Parp14, Ccdc85c, Rnf150, Poll, Trmt1l, Cxxc5, Il3, Bsn, Ube2v1, Sik2, Lmx1b, Sox6, Prima1, Dnmt3a, Pcbp3, Vsx2, Ckb, Dleu7, Agap3, Zfp385a, Scamp5, Kcne1, Map4k4, Coil,
Arhgef10, H1f10, Slc46a3, Scamp4, Adra1d, Upf1, Adm, Dbndd1, Cdc50b, Usp10, Klk13, Lgmn, SMIM21, Ube2h, Ss18l1, Bcl9, Syt14, Zfp82, Plekhm3, Cacna1b, Hand2, Dtx1, Cd99l2, Fgf1, Tmem43,
Antxr1, Rsl24d1, Tgfb2, Enpp1, Cd47, Shisa6, E4f1, Celf5, Arc, Mgll, Arhgef15, Golga7b, Adra1b, Letm1, C1ORF116, Dpy19l3, Ankrd13b, Foxred2, Ppp1r9a, Sh3pxd2a, Garin1b, Phf21a, Rnase11, Gpr3, Ltbp2,
Ntrk2, Lcor, Ntng2, Rbm38, Il1b, Cacna2d2, Styx, Ankrd23, Xpnpep3, Klhl21, Gjd3, Fads3, Bin1, Tfdp2, Pcsk6, Slc6a1, Vsig8, Otp, Scn3b, Tmem181a, Eya3, ZNF831, Rrm1, C1ql4, Hnf1a,
Ankrd52, Stimate, Tmem64, Sbno1, Scrn1, Ubac2, Egfl8, Dyrk2, Gipc3, Ccdc158, Gpd2, Notch2, Mims2, Ablim1, Pcid2, Ttc7, Ndor1, Ppme1, Plekha5, Slc27a4, Nxpe3, Fchsd1, Dhx34, Atp2b3, Crabp2,
C22ORF24, Nfia, Pip4k2b, Slc19a2, Tmem132e, Ttyh2, Foxe3, Cygb, Nebl, Arap3, Plpp3, Rnf208, Klhdc7b, Zfp512b, Bid, Nedd4, Qki, Ccser2, Cdkn1a, Pde4b, Scrt1, Grid1, Pnma1, Prrc2b, Mpp2,
Acin1, Tcp11l1, Pheta2, Klc1, Fyttd1, Egr3, Hand1, Dlg4, Rtl6, Sh3tc2, Nalf1, Phf13, Abra, Limch1, Slc22a15, Tbl1x, Dagla, Agfg2, Sphk2, Rpa2, Fgf18, Smoc1, Psors1c2, Zdhhc18, Rcc2,
Ptpn3, Cldn5, Draxin, Cux1, Caskin1, Kmt2b, Ralgps2, Usf2, Psme3, Hipk2, Borcs5, Msantd3, Rbpjl, Dlg3, KIAA0930, Tns4, Rnd2, Ankrd50, Tgoln2, Smpd3, Crispld2, Prpf31, Lmtk2, Slc38a12, Pip5k1b,
Fbxo10, Znrf1, Bcl7a, Myo10, Hoxb5, Ndrg4, C11ORF63, Septin8, Ulk1, Spi1, Dhx35, Dvl3, Rpusd1, Rpain, Wbp2nl, Fmn1, Aldh2, Aff3, Tmem184b, Arhgef7, Cog4, Rnf126, Map3k1, Lrrc8c, Arhgdia,
Ajap1, Lmcd1, Ttbk1, Cxcr1, Hnrnpa0, Sim2, Napg, Slc29a3, Abcg1, Lbx1, Hook3, Armcx6, Hoxb8, Stat3, Ngfr, Plekhm2, Mtf1, Dusp5, Lhfpl6, Bcl6b, Tnnt2, Lratd2, Depdc1b, Kif21b, Cldn11,
Gfi1, Cog8, Ikbkb, LINC01465, Adgrb1, Fam43b, Raver2, Sost, Fbxo21, Slc36a2, Ski, Hoxc13, Pcmtd2, Vps13d, Psd, Swap70, Nhlh1, Usf3, Hbegf, Foxn4, Bicd2, Osbpl6, Fam120a, Celf2, Iffo1,
Nln, Slc35f5, Tgfb1, Timm29, TMEM189-UBE2V1, Inhbb, Apoa1, Cdca7, Rhpn2, Jade2, Lrrc17, Ppp6r3, C17ORF50, Zfp647, Slc9a8, Dgkz, Atp5mf, Slc60a1, Mdga1, Ppp1r16b, Srcin1, Numbl, Cntn2, Pou3f2, Nherf1,
Glyctk, Crip1, Egln2, Cd74, Stk36, Shc3, Txnip, Slc38a1, Zic4, Nat10, Cisd2, 2900026A02Rik, Ppp2r5c, Chtop, Srd5a2, Kctd21, Myrip, Dact3, Qtman, Tmem154, Jmy, Pak6, Evi5l, Fgfr1, Atp11a,
Marveld1, Grap, Fbxl16, Nckap5l, Rimbp2, Zeb2, Ahcyl2, Cdyl, Nog, Cep63, Pax9, Slc29a1, Zfp507, Zdhhc3, Ift52, Sort1, Tbc1d24, Nfix, Slc2a12, Wars1, Fam234b, Mob3b, Fzr1, Slc35f6, Tox2,
Akt1s1, Zfp319, Hvcn1, Atp7b, Arhgap27, Maml3, Grm4, Stk10, Mvb12b, Gprin1

Gene set: mmu-miR-666-5p
